# CD4 peripherally derived regulatory T cell, Intestine

Organism: Homo sapiens
Source: CellMarker 2.0
Tissue: Intestine
Condition: normal

Marker genes (4):
- CD38 (CD38 molecule): experiment (PMID 35192548)
- CD69 (CD69 molecule): experiment (PMID 35192548)
- KLRB1 (killer cell lectin like receptor B1): reported as CD161; experiment (PMID 35192548)
- LAG3 (lymphocyte activating 3): experiment (PMID 35192548)

Papers: Multiplexed single-cell analysis reveals prognostic and nonprognostic T cell types in human colorectal cancer. JCI insight 2022 (PMID 35192548)
